Cell type: Delta cells, Pancreas
Species: Homo sapiens
Database: ScType database
Tissue: Pancreas

Expressed markers (33):
IAPP SST RBP4 FFAR4 LEPR UNC5B RESP18 HHEX SCGN PCSK9 EDN3 KCNK16 ETV1 GABRG2 BCHE PRG4 LCORL FRZB POU3F1 PCSK1 CASR ISL1 EHF GPC5-AS1 PDX1
MS4A8 BHLHE41 BAIAP3 FXYD2 GABRB3 NPTX2 UCP2 PAX4
